Organism: Homo sapiens
Source: GenCC gene-disease validity submissions

Genes (1):
- CPN1: limited (autosomal recessive, Illumina) PMID:12560874 PMID:19414808; limited (autosomal recessive, G2P) PMID:12560874

Disease: carboxypeptidase N deficiency
Identifier: MONDO:0008910
